Relations of Homo sapiens ACBD5 in curated interaction databases, through Pathway Commons

ACBD5 interacts with ABCD3 (BioGRID) [PMID 34079125]; ACBD4 (BioGRID) [PMID 34079125]; ACTBL2 (BioGRID) [PMID 34079125]; AFG3L2 (BioGRID) [PMID 34079125]; AKAP1 (BioGRID) [PMID 34079125]; AKAP9 (BioGRID) [PMID 34079125]; ALDH3A2 (BioGRID) [PMID 34079125]; ANAPC4 (BioGRID) [PMID 34079125]; ARF6 (BioGRID) [PMID 35844135]; ARFRP1 (BioGRID) [PMID 35844135]; ARHGAP1 (BioGRID) [PMID 34079125]; ARL10 (BioGRID) [PMID 35844135]; ARL5A (BioGRID) [PMID 35844135]; ATP2A1 (BioGRID) [PMID 34079125]; AUP1 (BioGRID) [PMID 34079125]; BCL2 (BioGRID) [PMID 33961781]; BMI1 (IntAct) [PMID 34316702]; BTRC (BioGRID) [PMID 25900982]; C5orf22 (BioGRID) [PMID 34079125]; CANX (IntAct/BioGRID) [PMID 29568061]; CDC42 (BioGRID) [PMID 31871319]; CDK5RAP2 (BioGRID) [PMID 34079125]; CDKAL1 (BioGRID) [PMID 34079125]; CEP192 (BioGRID) [PMID 34079125]; CFAP36 (BioGRID) [PMID 34079125].
ACBD5 interacts with CFTR (IntAct) [PMID 36012204]; CKAP4 (BioGRID) [PMID 34079125]; CNGA3 (IntAct/BioGRID) [PMID 28514442, 33961781]; CNTROB (BioGRID) [PMID 34079125]; COPA (BioGRID) [PMID 34079125]; COX14 (IntAct/BioGRID) [PMID 29568061]; CTDNEP1 (IntAct/BioGRID) [PMID 27880917]; CYB5B (BioGRID) [PMID 34079125]; DDRGK1 (BioGRID) [PMID 34079125]; DERL1 (BioGRID) [PMID 34079125]; DGKH (BioGRID) [PMID 34079125]; DIAPH3 (BioGRID) [PMID 34079125]; DNAJA2 (BioGRID) [PMID 34079125]; DNAJC1 (BioGRID) [PMID 33957083]; DNAJC25 (BioGRID) [PMID 33957083]; EDEM1 (BioGRID) [PMID 32423001]; EGLN3 (BioGRID) [PMID 26972000]; EIF3H (BioGRID) [PMID 34079125]; ELOVL5 (BioGRID) [PMID 34079125]; EMD (BioGRID) [PMID 34079125]; EPS15 (BioGRID) [PMID 34079125]; ESR1 (IntAct/BioGRID) [PMID 31527615]; EXD2 (BioGRID) [PMID 32877691]; EXOC4 (BioGRID) [PMID 34079125]; FAAP20 (BioGRID) [PMID 34079125].
ACBD5 interacts with FAF2 (BioGRID) [PMID 34079125]; FBXW11 (BioGRID) [PMID 25332235, 25515538]; FIS1 (BioGRID) [PMID 32877691]; FKBP8 (BioGRID) [PMID 32877691]; FLOT2 (BioGRID) [PMID 34079125]; GARRE1 (BioGRID) [PMID 34079125]; GGA3 (BioGRID) [PMID 34079125]; GOLT1B (IntAct/BioGRID) [PMID 26496610]; GPRASP2 (BioGRID) [PMID 34079125]; GRM2 (IntAct/BioGRID) [PMID 32296183]; HAX1 (BioGRID) [PMID 32877691]; HIF1AN (BioGRID) [PMID 26972000]; HK1 (BioGRID) [PMID 34079125]; HSD17B11 (BioGRID) [PMID 34079125]; HSD3B7 (BioGRID) [PMID 34079125]; HSPA1A (BioGRID) [PMID 34079125]; HSPA1B (BioGRID) [PMID 34079125]; HSPA7 (BioGRID) [PMID 34079125]; HSPA8 (BioGRID) [PMID 34079125]; IP6K1 (BioGRID) [PMID 34079125]; IPO4 (BioGRID) [PMID 34079125]; KIF11 (BioGRID) [PMID 34079125]; KIF14 (BioGRID) [PMID 31586073]; KIF3A (BioGRID) [PMID 34079125]; KLC3 (IntAct/BioGRID) [PMID 26496610].
ACBD5 interacts with KPNB1 (BioGRID) [PMID 34079125]; LDAF1 (BioGRID) [PMID 34079125]; LDHB (BioGRID) [PMID 34079125]; LRRC59 (BioGRID) [PMID 34079125]; MAGED1 (BioGRID) [PMID 34079125]; MARCHF5 (BioGRID) [PMID 32877691]; MASTL (IntAct/BioGRID) [PMID 26496610]; MAVS (BioGRID) [PMID 32877691, 34079125]; MIGA2 (BioGRID) [PMID 34079125]; MMGT1 (IntAct/BioGRID) [PMID 26496610, 27342126]; MOV10 (BioGRID) [PMID 22658674]; MTARC2 (BioGRID) [PMID 34079125]; MTCH1 (BioGRID) [PMID 32877691]; MYL6 (BioGRID) [PMID 34079125]; MYO5C (IntAct/BioGRID) [PMID 26496610, 34079125]; N4BP2 (BioGRID) [PMID 34079125]; NAP1L4 (BioGRID) [PMID 34079125]; NBR1 (BioGRID) [PMID 34079125]; NCAPD3 (IntAct) [PMID 29028794]; NCKAP5L (BioGRID) [PMID 34079125]; NDC80 (BioGRID) [PMID 34079125]; NECAB2 (IntAct/BioGRID) [PMID 28514442, 33961781]; NELFCD (BioGRID) [PMID 34079125]; NFKB1 (BioGRID) [PMID 34079125]; NGLY1 (BioGRID) [PMID 34079125].
ACBD5 interacts with NUP155 (BioGRID) [PMID 34079125]; NUP58 (BioGRID) [PMID 34079125]; NUP62 (BioGRID) [PMID 34079125]; NUP88 (BioGRID) [PMID 34079125]; NXF1 (BioGRID) [PMID 22658674]; OCIAD1 (BioGRID) [PMID 32877691, 34079125]; OTULINL (BioGRID) [PMID 31056421]; PCNT (BioGRID) [PMID 34079125]; PEG10 (BioGRID) [PMID 34079125]; PEX11B (BioGRID) [PMID 34079125]; PEX13 (BioGRID) [PMID 34079125]; PEX14 (BioGRID) [PMID 34079125]; PEX16 (BioGRID) [PMID 34079125]; PEX19 (BioGRID) [PMID 34079125]; PEX3 (BioGRID) [PMID 34079125]; PEX5 (BioGRID) [PMID 34079125]; PGRMC2 (BioGRID) [PMID 34079125]; PIK3AP1 (BioGRID) [PMID 34079125]; PJA2 (BioGRID) [PMID 34079125]; PPP2R3A (BioGRID) [PMID 34079125]; PPP6R1 (BioGRID) [PMID 34079125]; PRDM11 (BioGRID) [PMID 33961781]; PRPF4 (IntAct/BioGRID) [PMID 26496610]; PSMC2 (BioGRID) [PMID 34079125]; PSMC3 (BioGRID) [PMID 34079125].
ACBD5 interacts with PSMC4 (BioGRID) [PMID 34079125]; PSMD1 (BioGRID) [PMID 34079125]; PSMD4 (BioGRID) [PMID 34079125]; PTPN1 (BioGRID) [PMID 32877691, 34079125]; PXMP2 (BioGRID) [PMID 34079125]; RAB1A (BioGRID) [PMID 34079125]; RAB3B (BioGRID) [PMID 34079125]; RAB5A (BioGRID) [PMID 34079125]; RAB5C (IntAct/BioGRID) [PMID 26496610]; RAB7A (BioGRID) [PMID 34432599]; RAC2 (BioGRID) [PMID 31871319]; RAC3 (BioGRID) [PMID 31871319]; RAD23A (BioGRID) [PMID 34079125]; RHBDD1 (BioGRID) [PMID 31177093]; RHOA (BioGRID) [PMID 31871319]; RHOC (BioGRID) [PMID 31871319]; RHOG (BioGRID) [PMID 31871319]; RHOT2 (BioGRID) [PMID 32877691]; RMDN2 (BioGRID) [PMID 34079125]; RMDN3 (BioGRID) [PMID 32877691]; RND2 (BioGRID) [PMID 31871319]; RPN1 (BioGRID) [PMID 34079125]; RPN2 (BioGRID) [PMID 34079125]; RPS27A (BioGRID) [PMID 34079125]; SAR1A (BioGRID) [PMID 35844135].
ACBD5 interacts with SEC61B (BioGRID) [PMID 32788342, 34079125]; SEC62 (BioGRID) [PMID 34079125]; SEC63 (BioGRID) [PMID 33957083]; SGTA (BioGRID) [PMID 34079125]; SLC25A46 (BioGRID) [PMID 32877691, 34079125]; SLC30A9 (BioGRID) [PMID 34079125]; SLC38A7 (IntAct/BioGRID) [PMID 32296183]; SMCR8 (BioGRID) [PMID 34079125]; SMPD4 (BioGRID) [PMID 34079125]; SNAP29 (BioGRID) [PMID 34079125]; SNX7 (BioGRID) [PMID 34079125]; SPAG5 (BioGRID) [PMID 34079125]; SSR1 (BioGRID) [PMID 34079125]; ST13 (BioGRID) [PMID 34079125]; ST7 (BioGRID) [PMID 29395067]; STIM1 (BioGRID) [PMID 34079125]; STIP1 (BioGRID) [PMID 34079125]; STUB1 (BioGRID) [PMID 34079125]; STX1B (IntAct/BioGRID) [PMID 32296183]; SYNE1 (BioGRID) [PMID 34079125]; SYNE2 (BioGRID) [PMID 34079125]; TBK1 (BioGRID) [PMID 34079125]; TBKBP1 (BioGRID) [PMID 34079125]; THOC7 (BioGRID) [PMID 34079125]; TMEM131 (BioGRID) [PMID 34079125].
ACBD5 interacts with TMEM135 (BioGRID) [PMID 34079125]; TMEM229B (IntAct/BioGRID) [PMID 32296183]; TMPO (BioGRID) [PMID 34079125]; TMT1A (BioGRID) [PMID 34079125]; TOMM20 (IntAct/BioGRID) [PMID 29568061]; TOMM22 (IntAct/BioGRID) [PMID 29568061, 34079125]; TRIM67 (BioGRID) [PMID 36215168]; TRPS1 (BioGRID) [PMID 34079125]; TTC1 (BioGRID) [PMID 34079125]; UBA52 (BioGRID) [PMID 34079125]; UBB (BioGRID) [PMID 34079125]; UBC (BioGRID) [PMID 34079125]; UBE2J1 (BioGRID) [PMID 34079125]; UBL4A (BioGRID) [PMID 34079125]; UBQLN1 (BioGRID) [PMID 34079125]; UBQLN2 (BioGRID) [PMID 33277362]; UBQLN4 (BioGRID) [PMID 34079125]; UBXN4 (BioGRID) [PMID 34079125]; USP30 (BioGRID) [PMID 34079125]; VAPA (IntAct/BioGRID) [PMID 26496610, 28514442, 33961781, 34079125, 35271311]; VAPB (IntAct/BioGRID) [PMID 26186194, 28514442, 33961781, 34079125, 34948065, 35271311]; VRK2 (BioGRID) [PMID 34079125]; WASHC2A (BioGRID) [PMID 34079125]; WWOX (BioGRID) [PMID 34079125]; YKT6 (BioGRID) [PMID 34079125].
ACBD5 interacts with YTHDF2 (BioGRID) [PMID 34079125]; YTHDF3 (BioGRID) [PMID 34079125]; ZFPL1 (IntAct/BioGRID) [PMID 28514442, 33961781, 34079125].